microRNA set: chr10 13134585 13134814
Species: Gallus gallus
Database: miEAA, miRBase Cluster precursor

microRNAs (3):
gga-mir-1720, gga-mir-3529, gga-mir-7-2
